Organism: Homo sapiens
Source: Harmonizome dataset HMDB Metabolites of Enzymes
Set type: metabolite
Association: protein-metabolite associations by manual literature curation
Measurement: association by literature curation

Genes (39):
- B3GALT5 (beta-1,3-galactosyltransferase 5)
- B3GNT5 (UDP-GlcNAc:betaGal beta-1,3-N-acetylglucosaminyltransferase 5)
- CD1A (CD1a molecule)
- CD1B (CD1b molecule)
- CD1C (CD1c molecule)
- CD1D (CD1d molecule)
- CD1E (CD1e molecule)
- CPTP (ceramide-1-phosphate transfer protein)
- GBA2 (glucosylceramidase beta 2)
- GBGT1 (globoside alpha-1,3-N-acetylgalactosaminyltransferase 1 (FORS blood group))
- GLTP (glycolipid transfer protein)
- GLTPD2 (glycolipid transfer protein domain containing 2)
- GM2A (ganglioside GM2 activator)
- GPAA1 (glycosylphosphatidylinositol anchor attachment 1)
- LBP (lipopolysaccharide binding protein)
- NPC2 (NPC intracellular cholesterol transporter 2)
- PIGA (phosphatidylinositol glycan anchor biosynthesis class A)
- PIGB (phosphatidylinositol glycan anchor biosynthesis class B)
- PIGC (phosphatidylinositol glycan anchor biosynthesis class C)
- PIGF (phosphatidylinositol glycan anchor biosynthesis class F)
- PIGG (phosphatidylinositol glycan anchor biosynthesis class G (EMM blood group))
- PIGH (phosphatidylinositol glycan anchor biosynthesis class H)
- PIGK (phosphatidylinositol glycan anchor biosynthesis class K)
- PIGL (phosphatidylinositol glycan anchor biosynthesis class L)
- PIGM (phosphatidylinositol glycan anchor biosynthesis class M)
- PIGN (phosphatidylinositol glycan anchor biosynthesis class N)
- PIGO (phosphatidylinositol glycan anchor biosynthesis class O)
- PIGP (phosphatidylinositol glycan anchor biosynthesis class P)
- PIGQ (phosphatidylinositol glycan anchor biosynthesis class Q)
- PIGS (phosphatidylinositol glycan anchor biosynthesis class S)
- PIGT (phosphatidylinositol glycan anchor biosynthesis class T)
- PIGU (phosphatidylinositol glycan anchor biosynthesis class U)
- PIGV (phosphatidylinositol glycan anchor biosynthesis class V)
- PIGW (phosphatidylinositol glycan anchor biosynthesis class W)
- PIGX (phosphatidylinositol glycan anchor biosynthesis class X)
- PIGY (phosphatidylinositol glycan anchor biosynthesis class Y)
- PIGZ (phosphatidylinositol glycan anchor biosynthesis class Z (Gwada blood group))
- PLEKHA8 (pleckstrin homology domain containing A8)
- PLEKHA8P1 (pleckstrin homology domain containing A8 pseudogene 1)

Gene set: Ganglioside GM3 (d18:1/23:0)
Link: http://www.hmdb.ca/metabolites/HMDB11931
